Organism: Caenorhabditis elegans
Source: Gene Ontology annotations
Aspect: biological process
Evidence codes: IBA biological aspect of ancestor; IEA electronic annotation

Genes annotated directly (2):
- slc-25A10 (Mitochondrial dicarboxylate carrier): involved in, IBA
- misc-1 (Mitochondrial 2-oxoglutarate/malate carrier protein): involved in, IEA

GO term: malate transmembrane transport
A process in which a malate ion is transported across a membrane.
Identifier: GO:0071423
Synonyms: malate membrane transport; transmembrane malate transport
Parent terms: is a malate transport; is a carboxylic acid transmembrane transport
